Organism: Mus musculus
Source: DIANA-TarBase v9

Targets supported by HITS-CLIP (60):
- Iars1 (isoleucyl-tRNA synthetase 1)
- Plek (pleckstrin)
- Prrc2c (proline-rich coiled-coil 2C)
- Fnbp1l (formin binding protein 1-like)
- Ints1 (integrator complex subunit 1)
- Slc44a1 (solute carrier family 44, member 1)
- Map2k7 (mitogen-activated protein kinase kinase 7)
- Zfr (zinc finger RNA binding protein)
- Ctnna1 (catenin alpha 1)
- Elavl1 (ELAV like RNA binding protein 1)
- Ttyh3 (tweety family member 3)
- Ctsc (cathepsin C)
- Med12 (mediator complex subunit 12)
- Zfp638 (zinc finger protein 638)
- Agl (amylo-1,6-glucosidase, 4-alpha-glucanotransferase)
- Tnrc6b (trinucleotide repeat containing 6b)
- Stat2 (signal transducer and activator of transcription 2)
- Mbnl1 (muscleblind like splicing regulator 1)
- Pspc1 (paraspeckle protein 1)
- Baz2a (bromodomain adjacent to zinc finger domain, 2A)
- Spag9 (sperm associated antigen 9)
- Spopl (speckle-type BTB/POZ protein-like)
- Hectd1 (HECT domain E3 ubiquitin protein ligase 1)
- Ppp3ca (protein phosphatase 3, catalytic subunit, alpha isoform)
- Ing3 (inhibitor of growth family, member 3)
- Dcaf12 (DDB1 and CUL4 associated factor 12)
- Vwa8 (von Willebrand factor A domain containing 8)
- Setd1b (SET domain containing 1B)
- Anxa2 (annexin A2)
- Erlin1 (ER lipid raft associated 1)
- Sucla2 (succinate-Coenzyme A ligase, ADP-forming, beta subunit)
- Edem1 (ER degradation enhancer, mannosidase alpha-like 1)
- Actr2 (actin related protein 2)
- Etv3 (ets variant 3)
- Myom2 (myomesin 2)
- Slc8a1 (solute carrier family 8 (sodium/calcium exchanger), member 1)
- Fzd8 (frizzled class receptor 8)
- Cap2 (cyclase associated actin cytoskeleton regulatory protein 2)
- Mycbp2 (MYC binding protein 2, E3 ubiquitin protein ligase)
- Sar1a (secretion associated Ras related GTPase 1A)
- Slc30a1 (solute carrier family 30 (zinc transporter), member 1)
- Gigyf1 (GRB10 interacting GYF protein 1)
- Wdr43 (WD repeat domain 43)
- Dst (dystonin)
- Impdh1 (inosine monophosphate dehydrogenase 1)
- Prdm4 (PR domain containing 4)
- Zdhhc3 (zinc finger, DHHC domain containing 3)
- Washc5 (WASH complex subunit 5)
- Slc25a11 (solute carrier family 25 (mitochondrial carrier oxoglutarate carrier), member 11)
- Vdac1 (voltage-dependent anion channel 1)
- Kmt2d (lysine (K)-specific methyltransferase 2D)
- Gsn (gelsolin)
- Plxnb2 (plexin B2)
- Strn3 (striatin, calmodulin binding protein 3)
- Znfx1 (zinc finger, NFX1-type containing 1)
- Ivd (isovaleryl coenzyme A dehydrogenase)
- Sf3b1 (splicing factor 3b, subunit 1)
- Ubap2l (ubiquitin-associated protein 2-like)
- Hsp90ab1 (heat shock protein 90 alpha (cytosolic), class B member 1)
- Maf (MAF bZIP transcription factor)

Targets supported by qCLASH (3):
H4c16, Sez6l, Tmem38b

microRNA: mmu-miR-99b-5p
